MECP2 (methyl-CpG binding protein 2)
Homo sapiens, TFLink, small- and large-scale evidence

Targets (2648):
AACS, AARS1, AASDH, ABCA3, ABCB1, ABCC11, ABCC5, ABCC8, ABCE1, ABCG1, ABHD16A, ABI1, ABITRAM, ABR, ABRAXAS2, ABT1, ABTB1, ABTB3, ACADSB, ACAT2, ACBD7, ACHE, ACKR5, ACO2, ACOT11,
ACOX3, ACSF3, ACSS2, ACTR10, ACYP2, ADAM32, ADAM8, ADAMTS10, ADAMTS17, ADAMTSL4, ADAP1, ADARB1, ADARB2, ADCK2, ADCK5, ADCY3, ADIPOR2, ADNP, ADPGK, ADPRM, ADPRS, ADRA1B, ADRA1D, ADRA2C, ADRB1,
ADSS1, AEBP2, AFDN, AFMID, AFTPH, AGO3, AGO4, AGPS, AHRR, AIG1, AK4, AKAP1, AKAP13, AKAP8, AKAP9, AKIRIN1, AKR1E2, AKT1, ALDH3A1, ALDH3A2, ALDOA, ALG12, ALG13, ALG2, ALKBH2,
ALKBH3, ALOX5, ALYREF, AMBP, AMIGO3, AMMECR1, AMOT, AMOTL2, AMPD2, ANAPC10, ANAPC11, ANAPC2, ANKAR, ANKLE2, ANKRA2, ANKRD11, ANKRD13C, ANKRD17, ANKRD18B, ANKRD33B, ANKRD37, ANKRD46, ANKRD6, ANKS3, ANKS6,
ANO7, ANO9, ANTKMT, ANXA11, AOAH, AOPEP, AP1B1, AP1G1, AP1G2, AP1M1, AP2A2, AP2B1, AP3D1, AP3S1, AP4M1, AP5Z1, APBB2, APBB3, API5, APLP1, APOO, APP, APTX, AQP6, ARAP1,
ARF1, ARFGEF3, ARG2, ARHGAP10, ARHGAP12, ARHGAP19, ARHGAP22, ARHGAP27, ARHGAP44, ARHGAP45, ARHGAP8, ARHGDIG, ARHGEF12, ARHGEF16, ARHGEF6, ARHGEF7, ARID1A, ARID2, ARID5B, ARIH1, ARL15, ARL4A, ARL6IP1, ARL6IP6, ARL8B,
ARMC5, ARPC3, ARRB1, ARRDC2, ARSA, ARVCF, ARX, ASAP1, ASAP3, ASCC3, ASIC3, ASNS, ASPNAT, ATAD3A, ATAD3B, ATAT1, ATCAY, ATE1, ATF1, ATF3, ATF7IP2, ATG12, ATG16L1, ATG16L2, ATG4B,
ATL1, ATL3, ATN1, ATP10D, ATP11A, ATP13A1, ATP13A2, ATP1A1, ATP1A3, ATP1B3, ATP2A3, ATP5F1D, ATP5IF1, ATP5MJ, ATP6V1H, ATP9B, ATR, ATRIP, ATXN1L, ATXN2L, AXIN2, AZGP1, AZU1, B3GALNT2, B3GLCT,
B3GNT2, B3GNT5, B3GNT6, B4GALNT3, B4GALNT4, B4GALT7, BAALC, BABAM2, BAG6, BAIAP2, BAIAP3, BAP1, BARHL1, BATF, BAZ2A, BBOF1, BBS1, BCAR3, BCAS4, BCAT2, BCL10, BCL2L13, BCL7B, BCR, BDP1,
BEND6, BET1, BET1L, BICRA, BIRC2, BIRC7, BLOC1S6, BMPR1B, BOD1, BOLA1, BOP1, BORCS7, BPNT2, BPTF, BRAF, BRD1, BRD3OS, BRD9, BRF1, BRI3, BRMS1, BTAF1, BTBD1, BTBD6, BTBD9,
BUD23, C12orf42, C12orf43, C13orf46, C14orf132, C14orf39, C16orf46, C17orf107, C17orf75, C18orf32, C19orf12, C1D, C1orf21, C1orf35, C1QBP, C1QL2, C1QL3, C1QTNF12, C20orf204, C2CD5, C2orf81, C3orf86P, C4orf33, C6orf62, C7orf57,
C8G, C8orf33, C9orf72, C9orf78, CA5B, CA7, CAAP1, CABIN1, CABLES2, CABP4, CACNA2D4, CACNB3, CACTIN, CALM1, CALM2, CALM3, CAMKMT, CAMLG, CAMP, CAMTA2, CARM1, CARNMT1, CASZ1, CATSPERD, CATSPERE,
CATSPERQ, CBLN3, CBX5, CC2D1B, CCBE1, CCDC106, CCDC107, CCDC110, CCDC12, CCDC13, CCDC142, CCDC15, CCDC169, CCDC174, CCDC186, CCDC191, CCDC39, CCDC59, CCDC68, CCDC7, CCDC83, CCDC85A, CCDC86, CCKBR, CCL22,
CCN1, CCNA2, CCND1, CCNH, CCNI2, CCNK, CCNL1, CCNL2, CCNY, CCT4, CCT6A, CD276, CD37, CD3D, CD47, CD81, CD82, CDADC1, CDC37, CDC37L1, CDC40, CDC42, CDC42BPA, CDC42BPB, CDC73,
CDCA7, CDH2, CDH20, CDH24, CDH5, CDIP1, CDK11B, CDK18, CDK3, CDKL5, CDKN2AIP, CDKN2C, CDS1, CEACAM21, CEACAM7, CELF3, CELF4, CELF5, CELF6, CELSR1, CELSR3, CEMIP2, CENPB, CENPE, CENPK,
CENPQ, CENPW, CEP170B, CEP70, CEP76, CEP78, CEP83, CETN2, CFAP119, CFAP206, CFAP263, CFAP410, CFAP46, CFAP68, CFD, CFL1, CGB7, CHD1, CHD1L, CHD9, CHDH, CHIC2, CHID1, CHKA, CHLSN,
CHMP1A, CHMP1B, CHMP3, CHMP6, CHN2, CHP1, CHPF, CHPT1, CHRNA3, CHRNA4, CHRNA5, CHRNE, CHSY1, CIAO3, CIAPIN1, CILP2, CIMIP2B, CIROZ, CISD3, CIT, CLASP2, CLBA1, CLCC1, CLCN3, CLCN7,
CLDN34, CLK1, CLK4, CLN5, CLPSL1, CLPTM1L, CLSTN3, CLTB, CMBL, CMSS1, CMTM3, CMTR1, CNIH2, CNKSR1, CNKSR2, CNN3, CNOT6, CNOT7, CNOT8, CNPY1, CNPY4, CNTN2, CNTN5, CNTNAP2, COCH,
COG2, COL16A1, COL1A1, COL20A1, COL4A2, COL5A1, COMMD1, COMP, COMT, COPS7B, COPS8, COQ10A, COQ7, COQ8A, COQ9, COX5A, COX6B2, COXFA4, CPAP, CPE, CPEB2, CPM, CPNE7, CPSF1, CPT1C,
CPZ, CRACD, CRACR2B, CREB1, CREBZF, CRELD1, CRELD2, CREM, CRIPAK, CRK, CSNK1D, CSNK1G2, CST9, CTBP1, CTBS, CTCF, CTDNEP1, CTDP1, CTDSP1, CTPS1, CTSH, CTU2, CUL1, CUL4A, CUX1,
CWC25, CXCL12, CXCL3, CYB561, CYB5D2, CYCS, CYFIP1, CYP2E1, CYP2R1, CYP2W1, CYP4V2, CYSTM1, CYTH3, DAB1, DAB2IP, DACT1, DAG1, DAGLA, DAGLB, DAP, DAPL1, DBF4, DBT, DCHS2, DCLRE1C,
DCP1A, DCTN1, DCUN1D2, DCUN1D5, DDIT4L, DDR1, DDX18, DDX19A, DDX3X, DDX51, DDX55, DEGS1, DENND1C, DENND2B, DENND3, DEPDC1B, DGAT1, DGCR8, DGKZ, DGLUCY, DGUOK, DHCR7, DHDDS, DHODH, DHRS1,
DHRS12, DHRS7, DHTKD1, DHX15, DHX30, DHX34, DHX36, DHX37, DHX38, DHX40, DIABLO, DIAPH3, DIPK1C, DISP2, DISP3, DLEU7, DLGAP2, DLX4, DLX5, DMRT1, DNAAF5, DNAH1, DNAH17, DNAI4, DNAJB12,
DNAJB14, DNAJC11, DNAJC19, DNAJC2, DNAJC24, DNASE1, DNASE1L2, DNM1L, DNM2, DNMBP, DNTTIP1, DNTTIP2, DOC2A, DOC2B, DOCK1, DOCK2, DOCK3, DOCK6, DOCK7, DOK4, DOLPP1, DOT1L, DPF1, DPH3, DPH6,
DPP10, DPY19L4, DRC11, DRC5, DRC8, DRD1, DRD2, DSP, DST, DSTYK, DTD1, DTNB, DTWD1, DTWD2, DTYMK, DUS1L, DUS2, DUSP1, DUSP2, DUSP3, DUSP8, DVL1, DXO, DYNC1H1, DYNC1LI2,
DYNLL1, DYNLT2, DYRK4, E4F1, EBAG9, ECD, ECHDC1, ECHDC2, ECI1, EDC3, EDC4, EDF1, EDNRB, EEF2, EEPD1, EFCAB13, EFCC1, EFHD1, EFL1, EFNB1, EGFR, EGLN3, EHHADH, EHMT1, EI24,
EID3, EIF1, EIF2A, EIF2B1, EIF2S3, EIF3B, EIF3G, EIF3J, EIF4ENIF1, EIF4H, EIPR1, ELAC2, ELAVL1, ELAVL2, ELL2, ELOA2, ELOVL2, ELOVL5, ELP1, ELP5, EMC10, EMC3, EMD, ENAH, ENC1,
ENGASE, ENPP7, ENTPD5, EOLA2, EP400, EPB41L4B, EPHA2, EPN1, EPOR, EPRS1, EPS8, EPS8L2, ERAP2, ERCC1, ERCC2, ERCC5, ERF, ERH, ERI3, ERLIN2, ERMARD, ERN2, ERRFI1, ESPNL, ESR1,
ESYT2, ETV3, EVL, EXD1, EXO1, EXOC2, EXOC3L4, EXOC4, EXOC7, EXOG, EXT1, FAAP20, FADS3, FAF1, FAHD2A, FAIM2, FAM110A, FAM114A2, FAM120A, FAM120AOS, FAM120B, FAM124A, FAM124B, FAM131A, FAM133A,
FAM13A, FAM149B1, FAM171A1, FAM174A, FAM174C, FAM182B, FAM184A, FAM227B, FAM228B, FAM234A, FAM47E, FAM81A, FANCA, FANCD2, FAR1, FARP1, FARS2, FASTKD4, FAT1, FAU, FBH1, FBLN2, FBRSL1, FBXL12, FBXL17,
FBXL18, FBXL19, FBXL2, FBXL6, FBXL9P, FBXO2, FBXO28, FBXO31, FBXO32, FBXO34, FBXO4, FBXO45, FBXO47, FBXO6, FBXW2, FBXW7, FBXW8, FDXACB1, FEM1A, FERMT2, FGFBP2, FGFR4, FH, FHIP1A, FHOD1,
FHOD3, FICD, FIGNL2, FILIP1L, FITM2, FKBP6, FKBP8, FLII, FLNA, FLNC, FLOT2, FLVCR1, FN1, FN3K, FNDC1, FOS, FOSB, FOXD3, FOXJ3, FOXK2, FOXO1, FOXRED1, FPGS, FRA10AC1, FRAT1,
FRG1, FSTL5, FUCA1, FUS, FXYD1, FXYD7, FYRD1, FZD1, FZD5, FZD6, G2E3, GABBR2, GABRA5, GAD1, GADD45GIP1, GAK, GAL3ST2, GALNS, GALNT11, GALNT12, GAMT, GANC, GAPDHS, GAREM1, GARIN5A,
GARS1, GATA2, GATA3, GATC, GATM, GBX1, GCDH, GCLM, GCN1, GDAP1, GDAP1L1, GDF15, GDF2, GDF7, GEMIN4, GEMIN6, GEMIN7, GET4, GFM2, GGA3, GGNBP2, GHITM, GHRHR, GLB1L2, GLG1,
GLI2, GLIS3, GLOD4, GLTP, GMDS, GMPPA, GMPPB, GMPS, GNA11, GNAI2, GNAL, GNAS, GNAZ, GNB1, GNB2, GNE, GNG4, GNL1, GNPTG, GOLGA3, GOLGA5, GOLGA7, GOLPH3, GORASP1, GORASP2,
GOSR1, GOSR2, GOT2, GPALPP1, GPAM, GPAT3, GPAT4, GPC1, GPHA2, GPI, GPKOW, GPR17, GPR37, GPRC5B, GPRIN2, GPS1, GPSM1, GRAMD1A, GRAMD2A, GREM1, GRIA2, GRIFIN, GRIK1, GRIK4, GRIN2A,
GRK4, GRM4, GRTP1, GSDME, GSPT1, GSTCD, GTF2B, GTF2H3, GTF3C6, GTPBP1, GTPBP10, GUF1, GUK1, GUSB, GZF1, H4C1, HACD3, HAGHL, HAPLN1, HAPLN4, HAS1, HAT1, HAUS5, HBE1, HDAC10,
HDAC4, HDGF, HECA, HELZ2, HENMT1, HERC3, HERPUD1, HES4, HEXD, HGS, HGSNAT, HIC1, HINFP, HINT3, HIRA, HKDC1, HLF, HM13, HMGB1, HMOX2, HNRNPA1, HNRNPAB, HNRNPDL, HNRNPK, HNRNPM,
HOMER1, HOMEZ, HOXB7, HP1BP3, HPCAL1, HPS3, HPS4, HRK, HS1BP3, HSD11B1L, HSD17B12, HSF2BP, HSPG2, HTD2, HTR5A, HTT, ICE1, ICE2, ID2, IDE, IDH3B, IDUA, IER5, IFFO1, IFNGR2,
IFT74, IGDCC3, IGFBP3, IGFN1, IGHMBP2, IGLV1-40, IGLV3-22, IGLV4-69, IKZF2, IKZF5, IL10RA, IL13, IL17RB, IL17REL, IL18, IL18R1, IL40, IL5RA, ILRUN, IMPACT, ING5, INKA1, INPP5F, INPPL1, INSIG1,
INSYN1, INTS12, INTS5, INTU, IPO11, IPO13, IPO5, IPPK, IQANK1, IQGAP2, IRAK1, IRAK1BP1, IRF2BPL, IRF8, IRX3, ISG15, ISG20L2, ISLR2, ISOC2, IST1, ISYNA1, ITGA5, ITGA7, ITGAE, ITGAV,
ITGB1, ITGB2, ITGB3BP, ITGBL1, ITIH4, ITLN2, ITPK1, ITPKA, JARID2, JMJD8, JOSD1, JOSD2, JPH1, JSRP1, KANSL1, KANSL2, KANSL3, KAT2B, KATNAL2, KATNB1, KCNAB2, KCNC4, KCNG3, KCNH1, KCNH3,
KCNH5, KCNIP1, KCNJ12, KCNN4, KCNQ1, KCNQ2, KCNS2, KCP, KCTD1, KCTD15, KCTD7, KDELR2, KDM2B, KDM4B, KDM4C, KDM5A, KDM6A, KEAP1, KHDRBS3, KHK, KHNYN, KIAA0232, KIAA0319, KIAA0513, KIAA1143,
KIAA1671, KIF15, KIF17, KIF1B, KIF2B, KIF5B, KIF7, KIF9, KIFC3, KLC4, KLF6, KLHDC2, KLHDC4, KLHL14, KLHL18, KLHL27, KLHL29, KLHL35, KLHL7, KLK11, KLK2, KLK3, KMT5B, KNDC1, KPNB1,
KPTN, KRTAP8-1, KRTCAP3, KRTDAP, KYAT1, L3MBTL1, LACTB2, LAIR1, LAMA5, LAMC1, LAMP1, LAMTOR5, LANCL2, LARGE1, LARGE2, LARP1, LARP7, LASP1, LAT, LATS2, LBH, LCA5, LCAT, LCLAT1, LCP1,
LDB3, LDHA, LDLR, LDLRAD4, LDOC1, LEKR1, LEMD2, LEMD3, LEPROTL1, LFNG, LGALS9, LHFPL4, LIAS, LIMK2, LIMS1, LIN37, LIN7C, LIN9, LINC03041, LMBR1, LMBR1L, LMF1, LMF2, LMNA, LMTK2,
LMTK3, LOC102723971, LOC400499, LOC730098, LONP1, LPAR1, LRAT, LRATD1, LRFN2, LRP1, LRP12, LRP2BP, LRP8, LRR1, LRRC14, LRRC25, LRRC40, LRRC47, LRRC59, LRRC63, LRRC8B, LRRC8C, LRRD1, LRRFIP2, LRRN2,
LSM11, LSM14A, LSR, LSS, LTBP3, LTBP4, LTBR, LTC4S, LUC7L, LY6E, LYN, LYPD2, LYPD5, LYRM4, LZTS3, MACO1, MACROH2A1, MAD2L2, MADCAM1, MAF1, MAFK, MAGI1, MAGOH, MAGOHB, MALL,
MAML3, MAMLD1, MAN1A2, MAN1B1, MAN2A2, MAN2C1, MANEAL, MAP1LC3A, MAP1LC3B, MAP1S, MAP2K1, MAP3K13, MAP3K2, MAP3K4, MAP3K6, MAP4K1, MAP4K5, MAP7D2, MAP7D3, MAPK3, MAPK8, MAPK8IP2, MAPK8IP3, MAPKAPK3, MAPKAPK5,
MARCHF3, MARCHF4, MARCHF8, MARCOL, MARK1, MARK2, MARK4, MAST1, MASTL, MAT2B, MATK, MATR3, MAU2, MBOAT2, MBP, MBTPS1, MC5R, MCF2L, MCIDAS, MCL1, MCM10, MCM7, MCMBP, MDN1, MECP2,
MECR, MED10, MED12L, MED13, MED16, MED9, MEDAG, MEGF8, MEIS2, MELTF, METRN, METRNL, METTL25, METTL25B, METTL4, METTL9, MFAP3, MFAP3L, MFN2, MFSD1, MFSD12, MFSD2B, MGAT1, MGAT5B, MGMT,
MIA3, MIB2, MICAL3, MICU2, MIEN1, MIER1, MIF4GD, MIMS1, MINPP1, MIR1915HG, MIS18BP1, MKNK2, MKRN2, MLF1, MLX, MME, MMEL1, MMP17, MMP7, MMUT, MNX1, MOB4, MON2, MORC2, MORF4L1,
MPLKIP, MPO, MPRIP, MPV17L2, MRC2, MRGBP, MRM3, MROH1, MROH2A, MROH6, MRPL2, MRPL21, MRPL3, MRPL36, MRPL4, MRPL40, MRPL49, MRPL55, MRPL9, MRPS17, MRPS2, MRPS27, MRPS35, MRPS5, MRPS7,
MRRF, MRTFA, MRTFB, MSC, MSMO1, MT4, MTA1, MTA3, MTCH2, MTCL1, MTERF4, MTFR1L, MTG1, MTHFD2, MTHFD2L, MTHFS, MTHFSD, MTMR1, MTR, MTRES1, MTSS2, MTURN, MTX2, MUC5B, MUL1,
MUS81, MUTYH, MVB12A, MVK, MXD4, MXI1, MXRA8, MYCN, MYH7B, MYH9, MYL12B, MYO15A, MYO15B, MYO18A, MYO18B, MYO19, MYO1D, MYO1E, MYOM2, MYOM3, MYSM1, MYZAP, MZT2B, N4BP1, N4BP3,
NAA20, NAA40, NABP1, NACAD, NADSYN1, NAE1, NAF1, NAP1L3, NAPSA, NAT10, NBN, NCAPH2, NCBP2, NCBP2AS2, NCCRP1, NCK2, NCLN, NCOR1, NCOR2, NCR1, NDC80, NDEL1, NDOR1, NDRG1, NDRG2,
NDUFA10, NDUFA7, NDUFC2, NDUFC2-KCTD14, NDUFV1, NDUFV3, NECAB2, NECTIN1, NEDD1, NEGR1, NEK1, NELFA, NELFB, NELFCD, NEURL4, NFATC1, NFATC2, NFE2L2, NFKB2, NFKBIA, NFKBIB, NFKBIZ, NHLRC1, NHLRC3, NHP2,
NIBAN2, NIBAN3, NINJ1, NIPA2, NIPAL4, NIPSNAP2, NLE1, NLRC5, NLRX1, NMBR, NME1, NME2, NME6, NMRAL1, NMRK1, NMT2, NMUR1, NOC4L, NOD2, NOLC1, NOM1, NOP9, NOS1AP, NOTUM, NPEPL1,
NPHP4, NPLOC4, NPM1, NPPC, NPR2, NPR3, NQO2, NR1D2, NR1I2, NR2F1, NR3C1, NR4A1, NR4A2, NR4A3, NRBF2, NRBP2, NRF1, NRIP1, NRP1, NRP2, NRXN1, NRXN2, NSA2, NSD2, NSDHL,
NSFL1C, NSG1, NSL1, NSMCE3, NSMCE4A, NSMF, NSRP1, NSUN6, NTNG1, NUBP2, NUBPL, NUCB1, NUCB2, NUDT16L1, NUDT18, NUDT8, NUF2, NUFIP1, NUP133, NUP153, NUP214, NUP43, NUP54, NUP85, NUP98,
NUS1, NXF1, OAZ1, OAZ3, OBSCN, OBSCN-AS1, ODR4, OGDH, OGDHL, OGFOD3, OGFRL1, OLFM1, OLFML2A, OPA3, OPTN, ORC3, ORC5, ORMDL3, OSBPL7, OSMR, OST4, OSTC, OSTF1, OSTM1, OTUD1,
OTUD6B, OTUD7B, OTULIN, OVOL2, OXNAD1, OXSR1, OXTR, P2RX4, P2RY6, PABPC5, PACRGL, PACS2, PACSIN1, PACSIN2, PAFAH1B1, PAIP1, PAK1, PAPLN, PAQR3, PAQR9, PARK7, PARL, PARP1, PARP12, PAX6,
PCBD2, PCBP2, PCBP3, PCDH1, PCDH19, PCED1A, PCID2, PCIF1, PCMT1, PCMTD2, PCSK1, PCSK2, PCYT2, PDCD2, PDE10A, PDE2A, PDE4A, PDE5A, PDE6D, PDE7A, PDE8A, PDHA1, PDS5B, PDZD7, PDZD8,
PDZD9, PEF1, PEMT, PEPD, PER1, PER2, PERM1, PEX10, PEX19, PFAS, PFKFB3, PFN2, PGAP2, PGBD5, PGF, PGM1, PHF20L1, PHF21A, PHF24, PHF5A, PHF7, PHLDA1, PHOX2A, PIAS2, PIDD1,
PIERCE1, PIEZO1, PIEZO2, PIGG, PIGH, PIGO, PIGQ, PIGU, PIGV, PIK3C2A, PIK3CB, PIK3R1, PILRA, PIM1, PIN4, PINK1, PINX1, PIP4K2A, PIP4K2B, PISD, PITPNM1, PITRM1, PITX2, PITX3, PJA2,
PKD1, PKD2, PKN1, PKN2, PKNOX1, PKP3, PKP4, PLA2G4D, PLAA, PLAT, PLCB2, PLCD3, PLCE1, PLCG1, PLCG2, PLCL1, PLEKHA4, PLEKHA7, PLEKHB1, PLEKHG5, PLEKHN1, PLK2, PLOD2, PLP1, PLPPR3,
PLRG1, PLVAP, PLXDC1, PLXNB2, PLXNB3, PLXND1, PMEPA1, PMFBP1, PML, PMVK, PNMA5, PNPLA4, PNPLA6, PNPLA8, PODN, POFUT2, POFUT3, POGLUT3, POGZ, POLA1, POLD1, POLDIP2, POLE, POLE2, POLG,
POLG2, POLR1F, POLR1H, POLR2A, POLR2E, POLR2G, POLR2M, POLRMT, POM121, POMK, POMP, PON3, POP4, POT1, POU2F3, POU4F1, PPA2, PPAN, PPARD, PPARG, PPDPFL, PPFIA1, PPFIBP2, PPID, PPIG,
PPIL4, PPL, PPP1CC, PPP1R16A, PPP1R3B, PPP1R3F, PPP2R2D, PPP2R3B, PPP2R5C, PPP2R5E, PPP3R1, PPP4R3A, PPP5D1P, PPWD1, PRAME, PRDM16, PRELID1, PREPL, PRICKLE1, PRKAG2, PRKCE, PRKCG, PRKCH, PRKCSH, PRKCZ,
PRKRIP1, PRMT3, PRMT9, PROM2, PROSER1, PROX1, PROZ, PRPF40A, PRPF6, PRPH, PRR15L, PRR3, PRSS12, PRSS22, PRSS51, PSMA7, PSMB1, PSMC2, PSMC4, PSMD1, PSMD3, PSMD6, PSMD7, PSMF1, PSMG1,
PSMG2, PSPH, PSTK, PSTPIP1, PTAR1, PTBP1, PTDSS2, PTGDS, PTGES2, PTGR3, PTK6, PTK7, PTMA, PTOV1, PTP4A1, PTP4A2, PTPDC1, PTPN11, PTPN2, PTPN6, PTPRA, PTPRCAP, PTPRE, PTPRU, PTRH1,
PUF60, PURA, PURB, PURG, PWP1, PXDC1, PXDN, PXK, PXMP2, PXYLP1, PYGL, PYGO1, PYGO2, QRFP, QTRT2, RAB17, RAB21, RAB32, RAB3IL1, RAB3IP, RAB40B, RAB4A, RABGEF1, RABGGTB, RABL2B,
RAC3, RAD18, RAD51C, RAD51D, RAG1, RALGAPA1, RAMP3, RANBP1, RANBP17, RANBP2, RANBP6, RAP1GAP, RAPGEF1, RARA, RARS2, RASD1, RASGEF1C, RASGRP2, RASSF1, RB1, RBCK1, RBFA, RBKS, RBL2, RBM15B,
RBM17, RBM18, RBM20, RBM24, RBM42, RBM45, RBMS1, RBP1, RBP5, RBPJL, RBPMS, RBPMS2, RBSN, RCC2, RCE1, RCHY1, RECQL4, REL, RELA, RELN, RELT, REPS1, RERG, REXO1, RFC1,
RFNG, RFPL3, RFT1, RFX1, RFX2, RFX3, RFX8, RGS12, RGS5, RHBDF1, RHBDF2, RHCE, RHOT1, RHOT2, RHPN2, RIC8A, RIMS3, RIN3, RING1, RIOK2, RIPOR2, RIPOR3, RLF, RMDN3, RMI1,
RMND5B, RNASEH1, RNASEH2A, RNASEH2B, RNF103, RNF11, RNF123, RNF13, RNF139, RNF141, RNF144A, RNF166, RNF187, RNF19A, RNF213, RNF215, RNF217, RNF40, RNF44, RNF6, RNF7, RNH1, RNMT, RNPS1, ROBO2,
ROBO3, ROGDI, RPA2, RPGR, RPIA, RPL21, RPL32, RPL34, RPL39L, RPL6, RPL8, RPL9, RPLP1, RPLP2, RPP14, RPRML, RPS15A, RPS28, RPS29, RPS4X, RPS6KA1, RPS6KA5, RPS6KB2, RPS6KL1, RPS7,
RPS8, RRM1, RRP1, RRP12, RRP1B, RSPH1, RTF2, RTL5, RTTN, RUFY1, RUFY4, RWDD1, RWDD3, RYBP, S100PBP, SAAL1, SACK1D, SAMD11, SAMD4A, SAR1B, SARAF, SAT1, SAXO2, SBF1, SCAF8,
SCAMP4, SCARB2, SCFD2, SCLT1, SCNN1A, SCO1, SCUBE1, SDF2L1, SDF4, SDHAF3, SDK1, SDR39U1, SDS, SEC11A, SEC13, SEC14L1, SEC16B, SEC22A, SEC22C, SEC31A, SEC61B, SEC63, SECISBP2, SECTM1, SEH1L,
SEL1L3, SELENOK, SELENON, SELENOS, SELENOV, SEMA4B, SEMA4D, SEMA6A, SENP3, SENP5, SEPTIN5, SERINC3, SERP1, SERPINB11, SERPINB9, SERPINE1, SERTAD2, SETD3, SETD6, SF3B4, SF3B5, SF3B6, SFI1, SGF29, SGK1,
SGMS2, SGPL1, SGSM3, SH2B1, SH2D4A, SH3BGR, SH3BP2, SH3GLB1, SHARPIN, SHCBP1, SHOX2, SHROOM3, SIL1, SIM2, SIPA1, SIPA1L3, SIRT2, SIVA1, SIX1, SKOR2, SKP1, SLC10A7, SLC11A1, SLC12A7, SLC17A9,
SLC19A1, SLC1A1, SLC24A4, SLC25A26, SLC25A3, SLC25A40, SLC25A5, SLC26A10P, SLC26A11, SLC2A1, SLC2A6, SLC30A9, SLC35A4, SLC35B1, SLC35B4, SLC35E1, SLC35E4, SLC35F5, SLC38A1, SLC38A10, SLC38A12, SLC38A2, SLC38A6, SLC39A9, SLC3A2,
SLC44A1, SLC45A4, SLC47A2, SLC4A10, SLC52A2, SLC5A2, SLC66A2, SLC6A11, SLC6A12, SLC7A1, SLC9A1, SLC9A7, SLC9D1, SLTM, SLX9, SMARCA2, SMARCA4, SMARCAL1, SMARCB1, SMARCC2, SMIM24, SMIM8, SMPD1, SMPD4, SMU1,
SMURF2, SMYD5, SNAI2, SNAPC5, SNED1, SNORC, SNRK, SNRPB2, SNRPC, SNTG1, SNU13, SNX18, SNX19, SNX22, SOBP, SOCS2, SOCS3, SOCS7, SOD1, SOD2, SOHLH2, SORBS3, SORCS2, SORT1, SOX7,
SP7, SP8, SPACA3, SPACA9, SPAG17, SPAG4, SPAG6, SPATA33, SPATA7, SPCS2, SPDYA, SPG21, SPG7, SPIN4, SPINT2, SPIRE2, SPNS2, SPO11, SPOP, SPPL2B, SPSB3, SPTA1, SPTAN1, SPTB, SPTLC1,
SPTY2D1, SRA1, SRC, SREBF1, SRGAP3, SRI, SRP72, SRPRA, SRPX, SRRD, SRRM2, SRRM3, SRSF11, SRSF5, SRSF7, SS18, SS18L1, SSBP3, SSH3, SSNA1, SSR3, SSU72, SSUH2, ST20, ST3GAL6,
ST6GALNAC2, ST7, ST8SIA6, STAB1, STAG2, STAM2, STARD3NL, STARD9, STAT1, STEAP1, STEAP3, STIM1, STK10, STK25, STK38L, STMP1, STOML2, STRAP, STRN, STX16, STX16-NPEPL1, STX18, STX1A, STX4, STXBP1,
STXBP2, STXBP3, STXBP5, SUCLA2, SUDS3, SUGCT, SULF2, SULT4A1, SUMO3, SUN2, SUPT3H, SUPV3L1, SURF6, SUSD6, SUV39H1, SV2C, SYAP1, SYBU, SYCP2, SYCP3, SYN1, SYNCRIP, SYNE1, SYNE4, SYT1,
SYT17, SYT5, SYT7, SYT8, TACC1, TACC2, TACC3, TADA3, TAF4B, TAF5L, TAF6, TAFA2, TAGLN2, TANGO2, TAPT1, TAS1R1, TAS1R3, TATDN3, TBC1D22A, TBC1D22B, TBC1D9B, TBCD, TBL3, TBP, TBX1,
TBX20, TBX4, TBX5, TCEA2, TCF4, TCF7L1, TCF7L2, TCFL5, TCTN3, TDRD7, TEAD1, TECPR1, TECR, TEDC1, TENT4B, TENT5A, TERF2, TESMIN, TEX11, TEX14, TFB1M, TFCP2, TFEB, TFF1, TFF3,
TFIP11, TFPI2, TGFA, THAP4, THAP6, THEM6, THOC1, THUMPD1, TIGAR, TIGD2, TIMM13, TIMM22, TINAGL1, TINF2, TIPARP, TIPIN, TJP3, TLCD2, TLCD3B, TLE1, TLE2, TLE3, TLE5, TLN1, TLN2,
TM7SF3, TM9SF1, TMC6, TMC8, TMCC2, TMED3, TMEM11, TMEM117, TMEM125, TMEM128, TMEM129, TMEM131L, TMEM132B, TMEM147, TMEM165, TMEM170A, TMEM175, TMEM177, TMEM178A, TMEM178B, TMEM179, TMEM182, TMEM183A, TMEM184A, TMEM192,
TMEM198, TMEM203, TMEM208, TMEM216, TMEM217, TMEM230, TMEM237, TMEM242, TMEM248, TMEM259, TMEM268, TMEM271, TMEM39A, TMEM41A, TMEM45A, TMEM62, TMEM63A, TMEM74B, TMTC4, TMX4, TNFSF12, TNFSF9, TNKS, TNNI2, TNRC18,
TNRC6A, TNXB, TOB2, TOE1, TOM1L1, TOMM20L, TOMM6, TOP1MT, TOP2B, TOP3B, TOX2, TP53I11, TP73, TPCN1, TPD52L2, TPM1, TPR, TPRG1, TPT1, TRA2A, TRA2B, TRABD, TRADD, TRAF2, TRAF3,
TRAF6, TRAM1, TRAP1, TRAPPC10, TRAPPC12, TRAPPC14, TRAPPC2, TRAPPC2B, TRAPPC5, TREX1, TRHDE, TRIAP1, TRIB2, TRIM14, TRIM25, TRIM36, TRIM39, TRIM50, TRIM52, TRIM56, TRMT2A, TRMT44, TRMT5, TRMT61B, TRMU,
TRNT1, TSC2, TSC22D2, TSKS, TSLIG2, TSLIG3B, TSN, TSNARE1, TSNAX, TSNAX-DISC1, TSPAN31, TSPAN33, TSR3, TSSC4, TTBK1, TTC14, TTC16, TTC19, TTC21A, TTC31, TTLL1, TTLL12, TTLL3, TTLL7, TTPAL,
TUBB2A, TUBB3, TUBGCP2, TUBGCP6, TUFM, TULP2, TUNAR, TWIST1, TWIST2, TXNL4A, TXNRD2, TYK2, TYMS, TZMP1, U2SURP, UBAC1, UBE2E1, UBE2H, UBE2I, UBE2J1, UBE2J2, UBE2L3, UBE2L6, UBE2V2, UBE3A,
UBE4A, UBR4, UBTF, UCP2, ULK1, ULK3, UNC13A, UNC13D, UNC5A, UNC5B, UNC80, UPF1, UPK3B, UQCRC1, URB2, USP14, USP15, USP2, USP20, USP25, USP30, USP36, USP41P, USP42, USP7,
USP8, USPL1, UTP15, UTP25, UVSSA, VAC14, VAMP3, VANGL1, VAPA, VARS1, VCPKMT, VDAC2, VIM, VMA12, VPS13D, VPS16, VPS35L, VPS36, VPS37A, VPS37B, VPS37D, VPS52, VPS9D1, VRK2, VSIG10,
VSIG10L, VSIR, VTI1B, VWA5B1, VWA5B2, VWCE, WAC, WASF1, WASF3, WDFY4, WDR11, WDR24, WDR25, WDR27, WDR31, WDR4, WDR45B, WDR53, WDR54, WDR74, WDR75, WDR81, WDR90, WFDC3, WFIKKN1,
WHR1, WHRN, WIZ, WNK2, WNK4, WNT10A, WNT5A, WRN, WSB1, WSCD1, WTAP, WWC1, WWOX, XBP1, XKR6, XKR9, XPNPEP1, XPO4, XRCC3, XRN2, XRRA1, XTBD1, XXYLT1, XYLT2, YARS1,
YIPF6, YJU2B, YME1L1, YPEL1, YTHDC1, YTHDC2, YTHDF3, YWHAH, YWHAZ, ZAP70, ZBED3, ZBTB17, ZBTB21, ZBTB35, ZBTB38, ZBTB46, ZC3H3, ZCCHC2, ZCCHC9, ZDHHC11B, ZDHHC16, ZDHHC4, ZDHHC7, ZEB2, ZFAND2A,
ZFAND4, ZFHX4, ZFP36L1, ZFP62, ZFYVE21, ZFYVE27, ZFYVE28, ZFYVE9, ZGRF1, ZIC1, ZIC4, ZMYND19, ZNF10, ZNF101, ZNF133, ZNF134, ZNF138, ZNF140, ZNF181, ZNF23, ZNF256, ZNF26, ZNF260, ZNF263, ZNF266,
ZNF268, ZNF274, ZNF276, ZNF316, ZNF331, ZNF337, ZNF35, ZNF362, ZNF383, ZNF395, ZNF398, ZNF423, ZNF425, ZNF426, ZNF439, ZNF442, ZNF451, ZNF487, ZNF497, ZNF501, ZNF502, ZNF511, ZNF511-PRAP1, ZNF516, ZNF518A,
ZNF518B, ZNF529, ZNF540, ZNF543, ZNF547, ZNF562, ZNF577, ZNF580, ZNF581, ZNF585B, ZNF593, ZNF594, ZNF596, ZNF598, ZNF628, ZNF641, ZNF644, ZNF671, ZNF709, ZNF711, ZNF714, ZNF721, ZNF736, ZNF746, ZNF76,
ZNF773, ZNF775, ZNF780A, ZNF787, ZNF805, ZNF839, ZNF843, ZNF862, ZNF875, ZNF879, ZNF891, ZNHIT2, ZNRD2, ZSCAN16, ZSCAN18, ZSCAN30, ZSWIM6, ZSWIM7, ZSWIM8, ZYG11A, ZYX, ZZEF1, ZZZ3
